RAD1
Homo sapiens, Harmonizome dataset Pathway Commons Protein-Protein Interactions

RAD1 checkpoint DNA exonuclease. This gene encodes a component of a heterotrimeric cell cycle checkpoint complex, known as the 9-1-1 complex, that is activated to stop cell cycle progression in response to DNA damage or incomplete DNA replication. The 9-1-1 complex is recruited by RAD17 to affected sites where it may attract specialized DNA polymerases and other DNA repair effectors. Alternatively spliced transcript variants of this gene have been described. [provided by RefSeq, Jan 2009] (NCBI Entrez Gene Database, 5810)

Link: http://www.ncbi.nlm.nih.gov/gene/5810
Set type: interacting protein
Association: protein-protein associations from low-throughput or high-throughput protein-protein interaction data
Measurement: association by data aggregation

Genes (47):
- UBE2T (ubiquitin conjugating enzyme E2 T)
- RFC2 (replication factor C subunit 2)
- FANCE (FA complementation group E)
- FANCC (FA complementation group C)
- HUS1B (HUS1 checkpoint clamp component B)
- RFC3 (replication factor C subunit 3)
- RPA1 (replication protein A1)
- FAAP100 (FA core complex associated protein 100)
- DNAJC7 (DnaJ heat shock protein family (Hsp40) member C7)
- YWHAZ (tyrosine 3-monooxygenase/tryptophan 5-monooxygenase activation protein zeta)
- FANCG (FA complementation group G)
- ATRX (ATRX chromatin remodeler)
- YWHAQ (tyrosine 3-monooxygenase/tryptophan 5-monooxygenase activation protein theta)
- MSH3 (mutS homolog 3)
- MCM2 (minichromosome maintenance complex component 2)
- YWHAH (tyrosine 3-monooxygenase/tryptophan 5-monooxygenase activation protein eta)
- MSH6 (mutS homolog 6)
- YWHAB (tyrosine 3-monooxygenase/tryptophan 5-monooxygenase activation protein beta)
- POLB (DNA polymerase beta)
- RAD9B (RAD9 checkpoint clamp component B)
- FANCD2 (FA complementation group D2)
- HES1 (hes family bHLH transcription factor 1)
- MDM2 (MDM2 proto-oncogene)
- MAP1LC3B (microtubule associated protein 1 light chain 3 beta)
- YWHAG (tyrosine 3-monooxygenase/tryptophan 5-monooxygenase activation protein gamma)
- RFC4 (replication factor C subunit 4)
- RFC5 (replication factor C subunit 5)
- CSNK2A1 (casein kinase 2 alpha 1)
- ATR (ATR checkpoint kinase)
- SFN (stratifin)
- NBN (nibrin)
- RAD17 (RAD17 checkpoint clamp loader component)
- FANCL (FA complementation group L)
- MSH2 (mutS homolog 2)
- FANCA (FA complementation group A)
- RAD9A (RAD9 checkpoint clamp component A)
- FANCB (FA complementation group B)
- PRKN (parkin RBR E3 ubiquitin protein ligase)
- FANCI (FA complementation group I)
- HUS1 (HUS1 checkpoint clamp component)
- YWHAE (tyrosine 3-monooxygenase/tryptophan 5-monooxygenase activation protein epsilon)
- FANCF (FA complementation group F)
- FEN1 (flap structure-specific endonuclease 1)
- RPA2 (replication protein A2)
- UBC (ubiquitin C)
- COPS5 (COP9 signalosome subunit 5)
- LIG1 (DNA ligase 1)
